Abnormal visual evoked potential
Homo sapiens, Enrichr library DisGeNET

Set type: genes associated with a disease
Resource: https://www.disgenet.org

Genes (28):
RAB3GAP2, PLA2G6, ELOVL4, TNFSF11, TBC1D20, CLCN7, RAB3GAP1, MFN2, ERCC6, ASPA, AAAS, ERCC8, CNGB3, RAB18, TCIRG1, POGZ, POLG, SUCLA2, SLC25A22, SNX10, NOTCH3, PRPH2, ABCA4, PROM1, ACOX1,
TYR, NDRG1, FXN
